Relations of Homo sapiens SHISA8 in curated interaction databases, through Pathway Commons

SHISA8 interacts with SLC25A12 (BioGRID) [PMID 32877691].